Organism: Mus musculus
Source: CellMarker 2.0
Tissue: Intestine
Condition: normal

Marker genes (2):
- Foxp3 (forkhead box P3): experiment (PMID 27770236)
- Il2ra (interleukin 2 receptor, alpha chain): reported as CD25; experiment (PMID 27770236)

Cell type: Regulatory T (Treg) cell, Intestine
Cell Ontology: CL:0000815
Papers: Notch pathway plays a novel and critical role in regulating responses of T and antigen-presenting cells in aGVHD. Cell biology and toxicology 2016 (PMID 27770236)
